# pentose-phosphate shunt

Organism: Caenorhabditis elegans
Source: Gene Ontology annotations
Aspect: biological process
Evidence codes: IEA electronic annotation

The metabolic process in which glucose-6-phosphate is oxidized to form carbon dioxide (CO2) and ribulose 5-phosphate, coupled to reduction of NADP+ to NADPH; ribulose 5-P then enters a series of reactions that can yield biosynthetic precursors (ribose-5-phosphate and erythrose-4-phosphate) and glycolytic intermediates (fructose-6-phosphate and glyceraldehyde-3-phosphate).

Genes annotated directly: involved in, IEA (6):
F08F8.7, gspd-1, rpia-1, T25B9.9, tald-1, Y57G11C.3

Identifier: GO:0006098
Synonyms: hexose monophosphate pathway; pentose phosphate pathway; pentose phosphate shunt; pentose-phosphate pathway
Parent terms: is a NADPH regeneration; is a glucose 6-phosphate metabolic process
Child terms with annotated genes: pentose-phosphate shunt, oxidative branch (3); pentose-phosphate shunt, non-oxidative branch (3)
